TCF4 (transcription factor 4)
Homo sapiens, ChEA3 tissue library, prostate

Content: genes co-expressed with the factor in samples of this tissue

Co-expressed genes (300):
RUNX1T1, ITGA1, RORA, NHSL2, UACA, PREX2, MEIS1, ZEB2, RBMS3, TSHZ2, ZBTB20, PPP1R12B, ABCA6, PIEZO2, LPP, ABCA8, LDLRAD4, PBX1, ZEB1, CARD8, CFLAR, LHFPL6, PDE5A, SYNE1, ARID1B,
XAF1, N4BP2L2, ESR1, PLEKHA5, BNC2, BAZ2B, LAMA4, FMNL3, PCSK7, FILIP1L, SHROOM4, AOPEP, DMD, SYNPO2, STARD9, ANKRD36, ENTPD1, WFDC1, JAM2, ABI2, SLC8A1, HLA-DQA1, REV3L, ZNF333, SYTL4,
CARINH, KCNMB1, SETBP1, SULF1, ZNF224, ARL17B, CD93, SLC2A3, ATXN3, PLA2R1, GTF2IRD2, AHI1, ZNF814, NPIPB4, HHIP, CHD9, FRMD4A, GPRASP1, DIO2, TRIM38, ITGA11, RP11-9J18.1, PGR, MBD5, PARVA,
GPM6B, APOL4, CPED1, REL, POLR2J3, SMAD2, AC073333.1, NKTR, MAGI2, LRRC37A3, PNISR, MAPK10, KLF8, ATXN1, WTIP, SORBS2, LRCH3, COL4A3, DIPK2B, ALPK1, NOPCHAP1, ADAM28, ACOT11, ANKRD44, GPRIN3,
NFASC, SLFN12L, PLXDC1, PHLDB1, ENOSF1, AGO3, PLXDC2, ABCA9, CLEC2D, TRIM56, EFHC1, SORBS1, MDM4, POU5F2, CATSPER2, HOOK3, PLEKHH2, TACC1, COL14A1, ZFP14, PARD3B, RUFY3, MACF1, SHPRH, ANKRD12,
FAM241A, CCDC80, VSTM4, MYO9A, DLC1, ZNF37BP, MYO1F, TPM1, ABCA5, ZNF483, NPHP3, TTLL3, AC009060.1, ZMAT1, PRRX1, PHC3, ICA1L, RP11-437B10.1, N4BP2L1, KLRD1, HACD4, DDX3P1, GOLGA8N, ZNF280D, ERVW-1,
RP11-124L9.2, ZNF562, NEDD4, TVP23C, SECISBP2, CD302, TNS1, CCDC125, PEAK1, CSPG4P12, FBN1, FGF13, DDHD1, NPIPB5, ANKLE1, AKR1B15, MPV17L, GTF2IRD2B, AP000347.2, IGSF6, CCDC122, MTRFR, COL4A4, CC2D2A, AL136097.1,
ECHDC2, INTU, GSTM2, CAMK4, MTMR10, RASGEF1B, RNF152, GOLGA2P5, ITIH5, FBXL20, CIITA, SCN7A, EDNRA, ZNF445, CYBRD1, RBPMS, KLHL6, DIP2C-AS1, TIMP3, MYLK, MAML2, ECM2, ITK, CRISPLD2, PRKCB,
CLN5, ATP9B, ADCY2, ARL10, ACAP1, RHOJ, TNRC6B, FARP1, TNRC6C, CACNA1C, CEP112, LRCH1, MED28, C2CD3, THADA, OPHN1, ZNF493, HELB, ACACB, ODF2L, MXRA5, PALLD, MPDZ, ZNF506, BCAS3,
ELMO1, NFIA, PAPPA, FRA10AC1, B4GALNT2, CERS5, ZNF233, IGF1, GPR155, PRDM5, RPAP2, FAT4, MPPED2, SMG1P7, NOTCH2NLA, ARMCX4, APOL6, CEP68, PDE6A, SMG1, BBIP1, RYR3, MACROD2, ZNF439, KALRN,
IRAG1, SP100, COL8A1, ZNF354B, SMARCA2, LRRN3, KYNU, DACT1, PTCHD1, UBAP1L, ZNF26, GREM1, TCAF2, TNRC6A, WNT2B, CHST12, ASPA, SMG6, INTS6, CRYBB2P1, CCN2, FSIP2, NTRK3, ZNF875, LRRTM2,
ZSCAN30, CYB5R4, EFCAB13, FLRT2, CNKSR3, LINC02898, FLT1, PHACTR2, INO80D, ARL17A, AKAP13, FLI1, RP11-10O17.1, ADAM32, CSRP1, NRDE2, MYOCD, TRANK1, DAB2, OLA1P3, CLIP3, SMG1P1, ARHGAP15, CREBRF, HIC1
